microRNA set: Motor Neuron Disease
Species: Homo sapiens
Database: miEAA, miRWalk Diseases mature

microRNAs (1):
hsa-miR-29a-3p
